Organism: Homo sapiens
Source: ChEA3 tissue library, ovary
Content: genes co-expressed with the factor in samples of this tissue

Co-expressed genes (300):
CENPIP1, KIF4B, QRSL1P3, ITK, FRMPD1, MTCO1P25, RP11-357K9.2, IGBP1P5, HEMK1, LILRB5, CCDC170, TERB1, OR51G2, POMZP3, IGBP1P3, TTC23, PIP5K1P1, CFL1P2, MFAP1, RP11-96L14.7, RP11-635O16.1, CTD-2057J6.2, CNOT7P2, RBM22P1, ALOX12P1,
RAC1P6, ACE3P, DUX4L51, RP5-828K20.1, RPL23AP93, OR10AB1P, RP11-206P5.1, AC112198.1, DSTNP4, PCDHB1, NOC2LP2, TMEM78, NAT8B, BCO2, KRT18P57, UTY, AC009274.6, AC005255.6, TNPO1P3, DEFA10P, RP11-261C10.8, ENO1P3, SLC6A3, RP11-277I20.3, ZNF835,
OR7E101P, GJD4, FSAF1, FOXR2, ENO1P2, MIXL1, RHOT1P1, RP1-164F3.8, MRPL48P1, LL0XNC01-116E7.1, SUGT1P2, EIF4A1P8, COL6A4P2, C4orf36, VN1R1, ZNF544, CELF5, HNRNPA1P68, HMGB3P8, GAPDHP75, DLL4, SNRPD1, TBX6, DUSP28, CLK3,
CTB-167G5.6, MSNP1, TRIM7, VPS33A, LOXL3, FSCB, CCDC116, NODAL, NYX, SLC47A2, GJD2, FAM90A27P, MRLN, GHDC, PALM2AKAP2, RCC2P7, MAN1C1, RFT1, NPAP1P2, KRT8P12, RAD51D, VMAC, NIM1K, NFE2, AGBL2,
RP11-700P18.1, SLC25A45, PRAMEF2, RP11-497H16.5, GRAMD4P7, DGAT2, RPL23AP34, TSPO2, SPATA3, NCR3, DPY19L2P2, FNBP4, RP11-514P8.6, PLA2G6, CWH43, HMGB1P27, SLC4A1, SIRPG, AC011242.5, SPATA7, RPL23AP32, ABCB10P1, PLEKHD1, CUZD1, IL17RD,
AC009060.2, PRPF39, RP11-611L7.2, SERF1A, PSAPL1, RP11-805L22.2, MNS1, LYPD5, FOXL2NB, TAS2R43, PPP2R3B, DYNAP, HYKK, RALGPS1, CKAP2L, ZP4, PSPN, FBXL22, GRIP2, COLQ, ZNF549, TMEM182, TNPO1P2, GMFBP1, CICP27,
CLIC4P1, POFUT3, TMEM253, GABRA2, CT45A11P, FDPSP5, HSH2D, ZNF70, LRRC74BNL, ZNF676, BPIFA3, RP11-227D13.2, GGCX, PTPN6, TAS2R3, GSTM2, LY6G5B, PGBD3, RP11-578O24.2, PRR23C, CA14, IZUMO2, L3MBTL4, KRT8P1, AC074141.1,
RP4-775C13.1, MTND4P16, RP11-757F18.3, PCBD2, RP11-44M6.3, LILRA2, CLEC7A, RP11-234A1.1, LRTOMT, AC024560.3, RP11-20L24.1, LINC03042, MTND5P11, SLITRK5, RP11-354K4.1, KDSR, TMEM169, RP11-347J14.4, NDUFA5P11, TRIM6, SEC14L6, OR2AT4, KCNMB3P1, DYNC2LI1, CICP5,
FDPSP8, VEZF1P1, LMX1A, EIF4A1P9, ZNF324B, AF111168.1, SCN2B, IDO2, BNIP3P41, PKMP2, RP11-844P9.2, GFOD2, CFLAR, CDH8, CFAP69, CALHM5, RP11-793H13.10, CATIP, AC062016.3, SYN3, RP11-16F15.4, CASS4, KRT18P4, ACTL9, MORN1,
PCNX2, RP11-492I2.1, MLIP, RP1-232L22__B.1, PPP1R14BP2, KRT42P, FBXW12, FAR2P2, RP11-577N1.2, ACSBG1, KLHL2, SLC22A6, ARL2BPP2, RPSAP16, CNTNAP3P1, CARTPT, AC013410.1, RIMKLBP1, TRIM5, TBC1D3P3, MTND2P6, WDR19, GOLGA6L3P, RP11-109N23.1, PDE6A,
RNF39, MYOCD, CTD-2230M5.3, PRB3, SOCS7, RP6-204F4.2, ODAD1, RP11-466J24.1, FAM8A2P, CT45A2, TYRL, FCF1P9, RP11-393K19.1, SDAD1P2, RP5-1024G6.9, RP11-342F21.1, RPS2P52, RP4-725G10.3, MRPL20P1, NSG2, RP5-947P14.2, KCNB1, GSTM5P1, RAX, NEK5,
PADI6, MLYCD, RPL23AP51, GMPS, ZNF385D, TSSC2, USP12PX, UNC79, AC073465.1, KCNG4, RP11-471G13.2, GAPDHP61, KRT18P43, SRARP, RP11-175P13.3, CTD-2262B20.1, ASB16, ST13P19, CSAD, CTSW, FDPSP1, MTND1P36, RP11-3L10.3, RP11-169L17.3, CES3

Transcription factor: ZNF385C (zinc finger protein 385C)
